Organism: Homo sapiens
Source: Alliance of Genome Resources disease annotations
Evidence codes: IAGP association of genotype and phenotype; IEA electronic annotation

Associated genes (1):
- OTOG (otogelin): implicated via orthology, IEA based on Otog (Mmu) | implicated, IAGP

Disease: autosomal recessive nonsyndromic deafness 18B
An autosomal recessive nonsyndromic deafness that has material basis in mutation in the OTOG gene on chromosome 11p15.
Identifier: DOID:0110474
Synonyms: autosomal recessive deafness 18B; AUTOSOMAL RECESSIVE NONSYNDROMIC HEARING LOSS 18B; DFNB18B; OTOG-RELATED CONDITION; OTOG-RELATED DISORDERS
Parent terms: is a autosomal recessive nonsyndromic deafness; is a Autosomal Recessive Nonsyndromic Deafness 18
